chromosome 10q23 deletion syndrome
Caenorhabditis elegans, Alliance of Genome Resources disease annotations

A chromosomal deletion syndrome that is characterized by dysmorphic facies, developmental delay and multiple congenital abnormalities and huvenile polyposis, has material basis in recurrent deletions of chromosome 10q22.3-q23.2.

Identifier: DOID:0060389
Parent terms: is a chromosomal deletion syndrome; is a Adenomatous Polyps
Evidence codes: IEA electronic annotation

Associated genes (1):
- sma-6 (Serine/threonine-protein kinase receptor sma-6): implicated via orthology, IEA based on Bmpr1a (Mmu)
